Organism: Homo sapiens
Source: Enrichr library IDG Drug Targets 2022
Set type: protein targets of a drug or compound
Resource: https://drugcentral.org/

Genes (10):
- CYP3A4 (cytochrome P450 family 3 subfamily A member 4)
- CACNA1C (calcium voltage-gated channel subunit alpha1 C)
- TBXAS1 (thromboxane A synthase 1)
- CACNA1D (calcium voltage-gated channel subunit alpha1 D)
- SLC6A2 (solute carrier family 6 member 2)
- ADORA3 (adenosine A3 receptor)
- AR (androgen receptor)
- CYP2C9 (cytochrome P450 family 2 subfamily C member 9)
- CYP2C19 (cytochrome P450 family 2 subfamily C member 19)
- DRD3 (dopamine receptor D3)

Set: Lacidipine
